GO term: endolysosomal intralumenal vesicle membrane
Species: Rattus norvegicus
Database: Gene Ontology annotations
Description: The lipid bilayer surrounding an intraluminal vesicle within an endolysosome.
Identifier: GO:0160317
Synonyms: endolysosome ILV membrane; endolysosome internal vesicle membrane
Parent terms: is a endosomal intralumenal vesicle membrane; part of endolysosomal intralumenal vesicle
Aspect: cellular component
Evidence codes: ISO sequence orthology

Genes annotated directly (1):
- Psap (prosaposin): is active in, ISO
